Organism: Homo sapiens
Source: miEAA, HMDD precursor

microRNAs (1):
hsa-mir-499a

microRNA set: Mitochondrial Encephalomyopathy
